PMC9169495-cd-21-0813 Supplementary Methods And Figures suppst1-st10.docx-9-AKT2 AKT2
Homo sapiens, Enrichr library Rummagene kinases

Study: PMC9169495
Set type: gene sets mined from supplementary tables of open-access papers
Resource: https://rummagene.com/

Genes (29):
- ARID2 (AT-rich interaction domain 2)
- BARD1 (BRCA1 associated RING domain 1)
- BRCA2 (BRCA2 DNA repair associated)
- CCND2 (cyclin D2)
- CDK6 (cyclin dependent kinase 6)
- CHEK1 (checkpoint kinase 1)
- CUL3 (cullin 3)
- EPHA5 (EPH receptor A5)
- FBXW7 (F-box and WD repeat domain containing 7)
- FGFR3 (fibroblast growth factor receptor 3)
- FUBP1 (far upstream element binding protein 1)
- GNA13 (G protein subunit alpha 13)
- HRAS (HRas proto-oncogene, GTPase)
- INHBA (inhibin subunit beta A)
- KDM5A (lysine demethylase 5A)
- MAP3K1 (mitogen-activated protein kinase kinase kinase 1)
- MPL (MPL proto-oncogene, thrombopoietin receptor)
- NF1 (neurofibromin 1)
- NSD1 (nuclear receptor binding SET domain protein 1)
- PDCD1LG2 (programmed cell death 1 ligand 2)
- PLCG2 (phospholipase C gamma 2)
- PRSS8 (serine protease 8)
- RARA (retinoic acid receptor alpha)
- SDHA (succinate dehydrogenase complex flavoprotein subunit A)
- SMARCA4 (SWI/SNF related BAF chromatin remodeling complex subunit ATPase 4)
- SPTA1 (spectrin alpha, erythrocytic 1)
- TENT5C (terminal nucleotidyltransferase 5C)
- TSC2 (TSC complex subunit 2)
- ZNF703 (zinc finger protein 703)
